Organism: Homo sapiens
Source: TransmiR v3, ChIP-seq

Level 1: binding at a predicted promoter (41):
- hsa-let-7f-2
- hsa-mir-10396a
- hsa-mir-12122
- hsa-mir-12132
- hsa-mir-12136
- hsa-mir-1243
- hsa-mir-1244-1
- hsa-mir-1305
- hsa-mir-1913
- hsa-mir-3155b
- hsa-mir-3188
- hsa-mir-33b
- hsa-mir-3621
- hsa-mir-3648-2
- hsa-mir-378h
- hsa-mir-4284
- hsa-mir-4429
- hsa-mir-4505
- hsa-mir-4513
- hsa-mir-4530
- hsa-mir-4669
- hsa-mir-4686
- hsa-mir-4729
- hsa-mir-4737
- hsa-mir-5093
- hsa-mir-548c
- hsa-mir-5684
- hsa-mir-612
- hsa-mir-661
- hsa-mir-663a
- hsa-mir-6730
- hsa-mir-6753
- hsa-mir-6762
- hsa-mir-6773
- hsa-mir-6777
- hsa-mir-6787
- hsa-mir-6815
- hsa-mir-6872
- hsa-mir-8082
- hsa-mir-98
- hsa-mir-9898

Level 2: binding at a promoter supported by high-throughput data (7):
hsa-mir-4756, hsa-mir-4506, hsa-mir-4774, hsa-mir-3116-1, hsa-mir-4760, hsa-mir-8085, hsa-mir-6776

Transcription factor: APOBEC3B (apolipoprotein B mRNA editing enzyme catalytic subunit 3B)
